# 2',3'-cyclic GMP-AMP binding

Organism: Xenopus tropicalis
Source: Gene Ontology annotations
Aspect: molecular function
Evidence codes: IBA biological aspect of ancestor

Binding to 2',3' cyclic GMP-AMP (cGAMP) nucleotide, a cyclic purine dinucleotide that consists of AMP and GMP units cyclized via 2',5' and 3',5' linkages.

Genes annotated directly (1):
- sting1 (stimulator of interferon response cGAMP interactor 1): enables, IBA

Identifier: GO:0061507
Synonyms: 2',3' cGAMP binding; 2',3' cyclic GAMP binding; 2',3'-cGAMP binding; 2',3'-cyclic GAMP binding; 2',5-3',5'-cyclic GMP-AMP binding; c[G(2',5')pA(3',5')p] binding
Parent terms: is a adenyl ribonucleotide binding; is a guanyl ribonucleotide binding; is a anion binding; is a cyclic GMP-AMP binding
